Set: GOMF_LIPID_EXCHANGE_ACTIVITY
Species: Homo sapiens
Database: MSigDB 2026.2.Hs, GO molecular function
Description: lipid exchange activity
Exact source: GO:7770011

Members (8):
- OSBP (oxysterol binding protein)
- OSBPL10 (oxysterol binding protein like 10)
- OSBPL11 (oxysterol binding protein like 11)
- OSBPL3 (oxysterol binding protein like 3)
- OSBPL5 (oxysterol binding protein like 5)
- OSBPL6 (oxysterol binding protein like 6)
- OSBPL8 (oxysterol binding protein like 8)
- OSBPL9 (oxysterol binding protein like 9)
